Organism: Homo sapiens
Source: ChEA3 tissue library, hematopoietic
Content: genes co-expressed with the factor in samples of this tissue

Co-expressed genes (300):
TMEM130, MTND6P7, CYP1A2, MRAP2, RPS26P21, MICOS13, P2RX5-TAX1BP3, RP11-505K9.4, ARPIN, HAMP, LRRC74BNL, PLA2G4C, SLC12A3, CA5A, RP11-311P8.2, TACC2, DACT3, ATCAY, TCF23, OPA3, A1BG, MOGAT3, CA6, C5AR2, TFAP4,
MYO15A, CAMK2B, RP11-503N18.5, SOWAHC, ZNF382, KIR3DX1, DENND2A, METTL15, CYP3A43, RP11-507D14.4, BMPR1A, SAMD5, CHST6, CPT1C, ZBTB8B, HINFP, NPFFR1, ASGR1, HMGB1P39, RP11-132J14.3, PSPN, OLAH, RIMS2, PRR27, LRTM1,
PLPP2, SYNPO2L, GGT6, C4orf36, SMAGP, AC073065.3, PCDHB1, Z97634.3, PLXDC1, ZNF843, WTIP, ZNF774, SCRG1, SCN3B, SLC51A, ZNF713, ATP8B1, SSTR2, IZUMO2, SLITRK2, COLEC12, AC016712.1, SLC30A4, CTRC, TSPAN10,
TSLIG3C, CCDC198, PDE4C, PPIL2, DRAXIN, MORN3, MPLKIP, RP11-111M22.2, DDX25, ECHDC2, USHBP1, RP11-484L7.1, PGBD5, TLCD2, PYGM, CFAP74, KB-1980E6.2, SULT2A1, ADGRF1, SPATA17, SOX13, SLC24A2, C3orf70, HUNK, ADRA1A,
SLC29A4, PIGR, ADAMTS4, TMPRSS4, ZNF283, GLB1L3, MOBP, DFFB, MAPK8IP2, PCDHA5, LINC02210, SHISA2, PTGIS, FGFR2, GTF2IRD1, RGS9, FER1L4, STMND1, ST8SIA1, SLC28A2, ARHGEF4, XKR4, SCN7A, HES2, RFTN2,
FBXO27, INO80C, TMEM132A, RRN3P3, SEC14L6, STPG1, GALNT16, TERB1, MARVELD3, PROCR, PTPN3, ATP6V0D2, PEDS1, HAP1, CYP27C1, TMC7, RP1-34L19.1, CCL16, TMEM68, HCAR1, RP11-382D8.5, KCNJ5, RPLP0P2, SLC25A16, RNF207,
C2orf92, FITM2, ZBTB8A, KCTD19, CYP4F8, MAS1, IQANK1, CATSPERG, FBXO48, RBFOX3, SLC7A14, CHST5, MYH7B, HSD17B2, MAGI2, DNAL1, PRR19, DISP2, FLJ42102, EML1, CTD-2206N4.4, KCNH6, AC110926.4, SPIRE2, SLC14A2,
KLC3, NWD1, OTUD7B, GHR, TYRO3, AC019109.1, MALL, FRMPD1, CACNA1A, AC006509.7, IYD, RBM22P2, MDS2, ASB18, FBLIM1, LRRC74B, FGD5P1, CFAP221, AL354828.2, CTB-159G17.3, LRRC56, MTND4P30, MGAT4C, SLC1A6, RP11-286N22.8,
CACNB4, P3H4, ZDHHC8BP, PRKN, ADAM29, ZNF716, ZNF200, OPRD1, IFT22, CCDC40, PIPOX, MAST1, SH2D3A, ADIPOQ, NDUFAF5, FUT2, FARP1, RND1, PHYHD1, ANKS1B, DOCK7, YWHAQP5, ZNF554, SCIN, ZNF969P,
MRPS17P1, CCDC27, RAPGEF4, EMP2, STRA6, AL353662.1, ABCB5, EFCAB5, DMWD, RP1-296G17.3, PPP5D1P, RP11-58E21.1, ZNF483, MOCS3, SYP, ZBTB3, CCR4, SLC19A4P, MOK, ZNF793, MLPH, ASPA, AL049794.1, RP11-473P24.2, CCNB3P1,
SLC1A2, DSG3, SPATA6L, RP11-762H8.2, RP11-586D19.1, PROSER3, BNIP3P37, FFAR4, FBXW10, MAPK13, NIPAL1, CYP3A5, CNDP1, HSPA4L, MAPT, HRG, RP11-44F14.1, IQCC, SLC52A1, GALR1, TIPE3, ACOT11, HMGB1P8, DENND2C, RP11-229P13.2,
ITIH5, ZNF557, RP11-77H9.1, ZFR2, NOS2P3, RP11-809N15.3, TRPV3, SVOP, GREB1, CTB-147N14.7, SHH, RP1-202I21.3, RP11-564H18.1, FAM9B, RP11-113I24.1, CYP4B1, RSPH10B2, MINAR2, AC010154.2, IGHVII-30-43, CT47A6, RP11-529J17.5, AC009947.2, FXYD6P3, RP11-17E15.1

Transcription factor: GRHL1 (grainyhead like transcription factor 1)
